Organism: Arabidopsis thaliana
Source: Gene Ontology annotations
Aspect: molecular function
Evidence codes: IBA biological aspect of ancestor; IDA direct assay

Genes annotated directly (3):
- AT1G26800 (RING/U-box superfamily protein): enables, IDA PMID:29087340
- AT5G11080 (Ubiquitin-like superfamily protein): enables, IBA
- AT5G25270 (Ubiquitin-like superfamily protein): enables, IBA

GO term: misfolded protein binding
Binding to a misfolded protein.
Identifier: GO:0051787
Parent terms: is a protein binding
